GO term: SAGA-type complex
Species: Candida parapsilosis CDC317
Database: Gene Ontology annotations
Description: A histone acetyltransferase complex that acetylates nucleosomal histones H2B, H3, or H4 and is required for the expression of a subset of Pol II-transcribed genes. This complex includes the acetyltransferases GCN5/KAT2A or PCAF/KAT2B, several proteins of the ADA, SGF and SPT families, and several TBP-associate proteins (TAFs).
Identifier: GO:0070461
Synonyms: SAGA family complex
Parent terms: is a histone acetyltransferase complex
Child terms with annotated genes: SAGA complex (1); SLIK (SAGA-like) complex (1)
Aspect: cellular component
Evidence codes: IEA electronic annotation

Genes annotated directly (1):
- CPAR2_103380 (uncharacterized protein): part of, IEA

Further genes annotated to more specific terms (1):
- CPAR2_808600 (uncharacterized protein)
